Transcription factor: HSF2 (heat shock transcription factor 2)
Species: Homo sapiens
Database: ChEA3 tissue library, circulatory
Content: genes co-expressed with the factor in samples of this tissue

Co-expressed genes (300):
THAP9 GTF2F2P1 ZNF214 LIPT1 DCAF13P3 UBA3 RP11-278C7.1 AC073063.10 CLDN22 RP11-477G18.2 SYF2P2 RP11-744K17.8 RP11-560B16.5 ATP8A2P3 TPTE DCAF13P1 KRT18P37 AKAP17BP LILRP1 CYP51A1P1 RP11-142C4.4 PRIMPOL RP11-90E9.1 TWF1P1 RP1-309K20.6
RP11-382J24.2 ACSBG2 ERICH6 RP13-926M18.1 AF196972.4 RP11-665C16.1 RP11-195B21.3 AC009263.2 SUMO1P4 RPF2P1 TAF1A RP11-417L14.1 GAPDHP14 PPIAP19 PSMD12P1 FDPSP3 DUTP1 ZNF684 RP11-42O15.2 SUCLA2P1 SLC6A2 RP11-449L13.2 RP3-455H14.1 MAGOH3P NPM1P31
RPS7P15 RPS3AP14 GNG5B C4orf50 SDAD1P2 RP11-77G22.2 RAB41 NLRP13 IGHV3-16 GLULP6 C14orf39 PKD1L3 GPX6 MED28P8 RP11-62J1.3 NDUFAF4P2 SEPTIN14P1 DNAJA1P1 ST13P10 RPL23AP85 DSG4 ABCD1P2 OSTCP2 RPL23AP29 OR4F5
AP000593.5 USP8P1 SDAD1P3 RP11-429P7.1 AP000275.64 OR4F4 CTC-523E23.10 SPAG11A THAP12P5 RP11-213G2.5 RP11-156F23.2 RP11-170L3.7 XXBAC-BPGBPG24O18.1 HMGB1P26 CTB-1144G6.5 RBISP1 KRT18P7 RP11-321L2.3 ARL2BPP6 SEPTIN14P24 AC011998.2 SEPTIN7P4 RP11-486M3.2 SUMO2P20 RP11-359P18.1
HAUS1P2 OR4F17 RPS7P13 COX6A1P3 HMGN2P19 RP5-837M10.1 RP11-84C10.1 OR11K2P UBE2NP1 HNRNPDLP2 RP11-812E19.5 ERHP1 NPM1P28 HNRNPA1P73 OR5AZ1P RNASEH1P2 RP11-400K9.2 GRM5 RP11-552J9.9 RP11-144O23.8 MTND2P31 RP11-379B18.1 NANOGNB HMGB1P48 MYL6P3
RP11-522B15.6 TUBAP4 SEPTIN7P5 RBMS2P1 RP11-1084J3.1 AC092573.2 HMGB1P42 RPS3AP32 PAICSP3 AP1B1P1 ATP5MC2P1 AC073465.1 MDGA2 NELL1 CTD-3145H4.1 SORCS3 MED15P7 CTD-2666L21.1 RP11-809H16.3 C12orf56 RP11-29O13.1 SPCS2P3 RBBP4P1 RP11-500M8.6 OSTCP6
CD46P1 RP11-651P23.2 FUNDC1 RPL7P56 YWHAZP5 ST13P11 EIF4EP5 RP11-760D2.13 AD000091.3 SLC25A5P5 OXT TMPRSS15 RPL7P24 PSMD8P1 TBC1D26 ATP6V0E1P2 CNOT7P1 CLIC1P1 PDHX RP11-456J20.1 UBA52P3 TRIM60P14 TASP1 CFL1P6 DRC5
HSPA8P7 DENND10P1 GLRX3P2 CELA3A SNX6P1 LDHBP2 VPS26AP1 SLC25A5P8 RPLP0P7 RP11-1021N1.1 ZP2 RP5-878I13.1 EEF1GP4 BCAP31P1 GLRXP3 ATP5MGP3 SLC25A5P4 DPY19L2P4 RPL12P4 CTD-2161E19.1 ANXA2P2 RP11-136I13.1 TPTE2 FABP5P2 RHOQP2
ST13P5 RPS7P5 RPL17P43 TUBBP6 GAPDHP24 ST13P12 H2AZP3 SLC18A1 CTC-454I21.3 NPM1P37 GYG1P3 GAPDHP76 POU5F1P5 RPL3P12 RP11-198M15.1 CTC-512J14.5 RPL21P71 RP11-382N13.3 HMGN2P6 KBTBD3 RPL21P110 PRSS55 RP3-406A7.3 RP11-1018J11.1 POLR3F
SINHCAFP1 RP11-83M16.3 ATP5F1AP3 RP11-534L20.4 NPM1P34 PMS2P4 RP11-51L5.3 GAPDHP31 HNRNPA1P58 TSPAN1 CH17-39B16.1 AC108039.1 SNRPCP3 RPL26P30 RPL13AP17 RP11-56B16.2 RP11-477G18.1 RP11-1072C15.1 CTD-3131K8.1 MMP13 CLCN3P1 RPL21P134 RP11-407P15.1 ZNF420 LYPLA1P3
VDAC1P11 CTB-95D12.1 SYT10 ATP5MC2P4 GYG1P1 RP11-573G6.2 FDPSP1 RP11-114F3.2 RP11-1166P10.6 TATDN1 RPL7P22 AC064850.4 RP13-228J13.5 GLRA2 RP11-697N18.2 RPL21P111 RP11-163G10.2 STMN1P1 KIF4B RP11-397E7.1 PSAT1P1 RP13-258O15.1 CTD-2410N18.1 RP11-448N11.2 IFT88
HSP90AB6P XAGE5 RP4-764D2.1 RP11-571F15.3 HNRNPKP2 RP11-152C15.1 RP11-766H1.1 RP11-384C12.1 ANKFN1 NHP2P1 C8orf88 ACTG1P20 LACTB2 RP11-447H19.1 SAMD15 DBIL5P RP11-1012A1.4 RPS23P1 RP11-760D2.7 XRCC6P2 AC097523.1 HNRNPA1P32 AP000866.1 SYCP2L AC002056.3
